# Larynx atresia

Organism: Homo sapiens
Source: Enrichr library Rare Diseases AutoRIF Gene Lists
Set type: genes associated with a disease
Resource: https://amp.pharm.mssm.edu/geneshot/

Genes (167):
ASL, ERBB2, CD4, OSCAR, MGMT, RIPK2, MUC5B, PORCN, TIMP3, RB1, STAT3, KIT, DCT, ORMDL3, TST, CDKN1A, IL4, GALE, CFP, MUC6, COIL, VCP, SPDEF, ABR, KISS1,
CYP26B1, LRP6, CHAT, MYB, NMS, MCM2, SALL3, PTEN, NDST4, SMARCB1, ELN, PRKN, IK, GAN, PGP, CDKN2A, NPS, RAN, RSPO2, MID1, CSF1R, ZIC3, SORD, KRT3, IL13,
RAB18, EPHB3, CPM, EGF, C2, FOXA2, CHIA, SCT, CD22, CD14, NOD2, FUZ, KY, MUC5AC, CAD, STRAP, HOXA5, KLF5, FGG, KRT1, HDAC1, SP8, BCR, GSC, STAR,
CD34, MARCO, TGFBR2, SST, POLL, PAM, GALT, ARC, BCL2L1, AGA, FAM107A, INTU, RHO, EFNB3, CCS, F2, MTOR, IRGM, NODAL, MKI67, CAST, PTER, TNF, CD19, SERPING1,
GPT, FOXA1, SALL1, SELL, FAP, CD163, EIF4E, SMAD3, C3, MYC, RAB3GAP1, C5, TLE5, AFP, HDAC2, POLE, CYP19A1, SALL4, CD1A, BAD, TEF, IRX3, NPL, CSF1, GPC3,
REN, GALNS, ADAM33, CD58, AGER, MOS, CDKN1B, XBP1, CD82, STAT6, BAX, DARS1, EPHB2, ARSA, CFD, KLF4, MAL, MUC2, CD38, FEV, BOLL, ABO, MALL, RIOX2, NKX2-1,
MYD88, ANG, APP, CYP26A1, F3, SACS, LARS1, TG, GLI3, CCNB1, CD68, ARG2, TRAF4, PCNA, EGFR, CHD7, C1S
